Organism: Homo sapiens
Source: Alliance of Genome Resources disease annotations
Further genes annotated only to more specific terms: 1339
Evidence codes: IAGP association of genotype and phenotype; IEA electronic annotation; IEP expression pattern

Associated genes (18):
- AVP (arginine vasopressin): implicated via orthology, IEA based on Avp (Rno)
- BMP4 (bone morphogenetic protein 4): implicated via orthology, IEA based on Bmp4 (Mmu)
- ADRA1A (adrenoceptor alpha 1A): implicated via orthology, IEA based on Adra1a (Rno)
- MBP (myelin basic protein): marker, IEP PMID:16680560
- ESR1 (estrogen receptor 1): implicated via orthology, IEA based on Esr1 (Rno)
- COL4A4 (collagen type IV alpha 4 chain): implicated, IAGP PMID:19357112
- MAPK1 (mitogen-activated protein kinase 1): marker via orthology, IEA based on Mapk1 (Rno)
- COL4A3 (collagen type IV alpha 3 chain): implicated, IAGP PMID:19357112
- GFAP (glial fibrillary acidic protein): implicated via orthology, IEA based on Gfap (Rno)
- VIM (vimentin): implicated via orthology, IEA based on Vim (Rno)
- ESR2 (estrogen receptor 2): implicated via orthology, IEA based on Esr2 (Rno)
- C3 (complement C3): marker, IEP PMID:10955930
- COL4A5 (collagen type IV alpha 5 chain): implicated via orthology, IEA based on Col4a5 (Rno)
- AQP2 (aquaporin 2): implicated via orthology, IEA based on Aqp2 (Rno)
- HTR2A (5-hydroxytryptamine receptor 2A): implicated via orthology, IEA based on Htr2a (Rno) | implicated, IAGP PMID:17713649
- LZTS2 (leucine zipper tumor suppressor 2): implicated via orthology, IEA based on Lzts2 (Mmu)
- UGT1A1 (UDP glucuronosyltransferase family 1 member A1): implicated via orthology, IEA based on Ugt1a1 (Rno)
- FOS (Fos proto-oncogene, AP-1 transcription factor subunit): implicated via orthology, IEA based on Fos (Rno)

Disease: urinary system disease
A disease of anatomical entity that is located in kidney, ureter, bladder and urethra.
Identifier: DOID:18
Synonyms: ABNORMALITY OF THE URINARY SYSTEM; non-neoplastic urinary tract disease; urinary system disorder; urinary tract disease; urological disease; urological diseases
Parent terms: is a Urogenital Diseases
Child terms with annotated genes: urofacial syndrome (2); autosomal recessive cutis laxa type IC (1); urolithiasis (53); urinary tract infection (13); congenital anomalies of kidney and urinary tract syndrome with or without hearing loss, abnormal ears, or developmental delay (2); ureteral disease (86); bladder disease (278); urinary system cancer (375); urinary tract obstruction (84); kidney disease (1233); urinary system benign neoplasm (3); urethral disease (20); Urination Disorders (229)
